# developmental and epileptic encephalopathy 103

Organism: Danio rerio
Source: Alliance of Genome Resources disease annotations
Evidence codes: IEA electronic annotation

A developmental and epileptic encephalopathy characterized by onset of various types of seizures in the first year of life that has material basis in heterozygous mutation in the KCNC2 gene on chromosome 12q21.

Associated genes (1):
- kcnc2 (potassium voltage-gated channel subfamily C member 2): implicated via orthology, IEA based on KCNC2 (Hsa)

Identifier: DOID:0070389
Synonyms: DEE103; early infantile epileptic encephalopathy 103; KCNC2-RELATED DISORDER
Parent terms: is a autosomal dominant disease; is a developmental and epileptic encephalopathy
